# cellular response to macrophage colony-stimulating factor stimulus

Organism: Homo sapiens
Source: Gene Ontology annotations
Aspect: biological process
Evidence codes: IDA direct assay; IEA electronic annotation; IMP mutant phenotype; ISS sequence or structural similarity

Any process that results in a change in state or activity of a cell (in terms of movement, secretion, enzyme production, gene expression, etc.) as a result of a macrophage colony-stimulating factor stimulus.

Genes annotated directly (5):
- FER (FER tyrosine kinase): involved in, IMP PMID:9722593
- CSF1R (colony stimulating factor 1 receptor): involved in, IMP PMID:20504948; IMP PMID:7683918; IEA
- DCSTAMP (dendrocyte expressed seven transmembrane protein): involved in, ISS; IEA
- PDE2A (phosphodiesterase 2A): involved in, IDA PMID:14687666
- PDE1B (phosphodiesterase 1B): involved in, IDA PMID:14687666

Further genes annotated to more specific terms (3):
CSF1, MST1R, IL34

Identifier: GO:0036006
Synonyms: cellular response to M-CSF stimulus; cellular response to macrophage colony-stimulating factor
Parent terms: is a response to macrophage colony-stimulating factor; is a cellular response to cytokine stimulus
Child terms with annotated genes: macrophage colony-stimulating factor signaling pathway (4)
